chemokine receptor binding
Sus scrofa, Gene Ontology annotations

Binding to a chemokine receptor.

Identifier: GO:0042379
Parent terms: is a G protein-coupled receptor binding; is a cytokine receptor binding
Child terms with annotated genes: chemokine activity (41); CX3C chemokine receptor binding (2); CXCR chemokine receptor binding (10); CCR chemokine receptor binding (23)
Aspect: molecular function
Evidence codes: IBA biological aspect of ancestor; IEA electronic annotation; ISS sequence or structural similarity

Genes annotated directly (2):
- CCL25 (C-C motif chemokine ligand 25): enables, ISS; IEA
- S100A14 (S100 calcium binding protein A14): enables, IBA; IEA

Genes annotated directly: enables, IEA (8):
CCL20, CCRL2, CCL17, CCL19, CCL2, CX3CL1, XCL1, CXCL12

Further genes annotated to more specific terms (44):
- NARS1 (asparaginyl-tRNA synthetase 1)
- LOC110257049 (beta-defensin 130B-like)
- CXCL10 (C-X-C motif chemokine ligand 10)
- LOC100525396 (growth-regulated protein homolog gamma-like)
- AMCF-II (alveolar macrophage-derived chemotactic factor-II)
- CXCL14 (C-X-C motif chemokine ligand 14)
- CCL11 (chemokine (C-C motif) ligand 11)
- LOC100516039 (C-C motif chemokine 23)
- CX3CR1 (C-X3-C motif chemokine receptor 1)
- GPR15LG (G protein-coupled receptor 15 ligand)
- CXCL9 (C-X-C motif chemokine ligand 9)
- LOC110257188
- A0A286ZQ00
- CCL5 (C-C motif chemokine ligand 5)
- LOC110260932 (uncharacterized LOC110260932)
- CCL28 (C-C motif chemokine ligand 28)
- CXCL11 (C-X-C motif chemokine ligand 11)
- CCL14 (C-C motif chemokine ligand 14)
- NES (nestin)
- CCL1 (C-C motif chemokine ligand 1)
- CCL8 (chemokine (C-C motif) ligand 8)
- SPAG11 (sperm associated antigen 11)
- CCR2 (C-C motif chemokine receptor 2)
- CCL24 (C-C motif chemokine ligand 24)
- CCL21 (C-C motif chemokine ligand 21)
- DEFB4A (defensin, beta 1)
- CXCL2 (chemokine (C-X-C motif) ligand 2)
- LOC102165807 (E3 ubiquitin-protein ligase Itchy homolog)
- CCL26 (C-C motif chemokine ligand 26)
- CXCL16 (C-X-C motif chemokine ligand 16)
- A0A8W4F6C3
- CCL3L1 (chemokine (C-C motif) ligand 3-like 1)
- A0A287BFR1
- CXCL8 (C-X-C motif chemokine ligand 8)
- CCL27 (C-C motif chemokine ligand 27)
- CXCL13 (C-X-C motif chemokine ligand 13)
- CCL4 (C-C motif chemokine ligand 4)
- PPBP (pro-platelet basic protein)
- CCL16 (C-C motif chemokine ligand 16)
- CKLF (chemokine like factor)
- LOC100520680 (platelet factor 4)
- CCL22 (C-C motif chemokine ligand 22)
- MSMP (microseminoprotein, prostate associated)
- TFF2 (trefoil factor 2)
